# regulation of ecdysteroid metabolic process (GO:0007553)

Organism: Drosophila melanogaster
Source: FlyEnrichr library GO Biological Process GeneRIF Predicted zscore
Set type: genes predicted for the term from their co-expression with genes already linked to it

Genes (17):
bin3 Dcr-1 dx fs(1)h H Hira jub mld mus101 Pcl pds5 POSH Sas-4 Spc105R Su(z)12 Sym Taf4
